regulation of muscle contraction
Macaca mulatta, Gene Ontology annotations

Any process that modulates the frequency, rate or extent of muscle contraction.

Identifier: GO:0006937
Parent terms: is a regulation of muscle system process
Regulates: regulates muscle contraction
Child terms with annotated genes: regulation of smooth muscle contraction (36); regulation of striated muscle contraction (67); regulation of muscle filament sliding (2); negative regulation of muscle contraction (10); positive regulation of muscle contraction (25)
Aspect: biological process
Evidence codes: IEA electronic annotation

Genes annotated directly: involved in, IEA (6):
- ADRA1A (adrenoceptor alpha 1A)
- ADRA1B (adrenoceptor alpha 1B)
- TNNC1 (troponin C1, slow skeletal and cardiac type)
- TNNT1 (troponin T1, slow skeletal type)
- TNNT2 (troponin T2, cardiac type)
- TNNT3 (troponin T3, fast skeletal type)

Further genes annotated to more specific terms (97):
ACE2 ACTN3 ADGRD1 ADRA2A ADRA2B ADRA2C ADRB2 ADRB3 AKAP9 ANK2 ATP1A2 ATP1A4 ATP1B1 ATP2A1 ATP2A2 ATP2B1 BMP10 C11H12orf57 CACNA1C CALHM5 CALM1 CALM2 CALM3 CASQ1 CASQ2
CAV3 CHRM2 CHRM3 CLIC2 CTNNA3 CTTN DLG1 DOCK4 DOCK5 DSC2 DSG2 DSP EDN1 EDN2 EDN3 EHD3 F2R FKBP1A FKBP1B FPGT GJA5 GPER1 GRK2 GSTM4 HCN4
INS JPH1 JPH2 JPH3 JPH4 JUP KBTBD13 KCNJ2 KCNQ1 LOC694289 MYH6 MYL3 MYLK2 MYOCD NMU NPPA OXGR1 OXT OXTR P2RX4 PKP2 PRKG1 PROK2 RANGRF RGS2
RNF207 RYR2 SCN10A SCN4A SCN5A SETD3 SLC8A3 SLC9A1 SMAD7 SOD1 SPHK1 SPX SRF SRI STRIT1 TACR1 TACR2 TRPM4 TTN UTS2R ZC3H12A ZDHHC21
